# tRNA 5'-leader removal

Organism: Saccharomyces cerevisiae S288C
Source: Gene Ontology annotations
Aspect: biological process
Evidence codes: IBA biological aspect of ancestor; IDA direct assay; IEA electronic annotation

Generation of the mature 5'-end of the tRNA, usually via an endonucleolytic cleavage by RNase P.

Genes annotated directly (12):
- POP1 (ribonuclease P/MRP protein subunit POP1): involved in, IDA PMID:22167472; IEA; IBA
- POP3 (Pop3p): involved in, IDA PMID:22167472
- POP4 (RNase P/RNase MRP complex subunit): involved in, IDA PMID:22167472; IEA
- POP5 (RNA-binding protein POP5): involved in, IDA PMID:22167472; IEA
- POP6 (ribonuclease P/MRP protein subunit POP6): involved in, IDA PMID:22167472
- POP7 (ribonuclease P/MRP protein subunit POP7): involved in, IDA PMID:22167472; IEA; IBA
- POP8 (ribonuclease P): involved in, IDA PMID:22167472
- PSP2 (Psp2p): involved in, IBA
- RPM1 (ncRNA): involved in, IDA PMID:3537697
- RPM2 (ribonuclease P): involved in, IDA PMID:8366116
- RPP1 (RNA-binding RNA processing protein RPP1): involved in, IDA PMID:22167472
- RPR2 (ribonuclease P protein subunit RPR2): involved in, IDA PMID:22167472

Complexes and other annotated entities (2):
- Mitochondrial ribonuclease P complex: involved in, IDA PMID:8366116
- Nucleolar ribonuclease P complex: involved in, IDA PMID:22167472

Identifier: GO:0001682
Synonyms: tRNA 5' leader removal
Parent terms: is a tRNA 5'-end processing
